Organism: Saccharomyces cerevisiae S288C
Source: Alliance of Genome Resources disease annotations
Evidence codes: IEA electronic annotation

Associated genes (1):
- CAK1 (cyclin-dependent protein kinase-activating kinase CAK1): marker via orthology, IEA based on CDK4 (Hsa), CDK6 (Hsa)

Disease: non-functioning pancreatic endocrine tumor
Identifier: DOID:7698
Synonyms: Non-functioning endocrine pancreatic tumors
Parent terms: is a pancreatic cancer; is a islet cell tumor
